Organism: Homo sapiens
Source: Harmonizome dataset NURSA Protein-Protein Interactions
Set type: interacting protein
Association: protein-protein associations by co-occurrence of proteins in complexes recovered using IP-MS
Measurement: protein complex by immuno-precipitation followed by mass spectrometry

Genes (12):
ZNF728 H2BC3 TMEM200A SNX25 ATM SPAG9 SGCZ PTPN1 SAAL1 KIF21A SNW1 TPD52L2

Gene set: AASDH
aminoadipate-semialdehyde dehydrogenase.  (NCBI Entrez Gene Database, 132949)
Link: http://www.ncbi.nlm.nih.gov/gene/132949
